Organism: Homo sapiens
Source: Harmonizome dataset GeneRIF Biological Term Annotations
Set type: biological term
Association: gene-biological term associations from literature-supported statements describing functions of genes
Measurement: association by literature curation

Genes (30):
- AKT1 (AKT serine/threonine kinase 1)
- ARRB1 (arrestin beta 1)
- BAIAP2 (BAR/IMD domain containing adaptor protein 2)
- CCND1 (cyclin D1)
- CDC42 (cell division cycle 42)
- DOCK4 (dedicator of cytokinesis 4)
- FERMT2 (FERM domain containing kindlin 2)
- FYN (FYN proto-oncogene, Src family tyrosine kinase)
- IPCEF1 (interaction protein for cytohesin exchange factors 1)
- KIF13B (kinesin family member 13B)
- MYH9 (myosin heavy chain 9)
- PDE4A (phosphodiesterase 4A)
- PDK1 (pyruvate dehydrogenase kinase 1)
- PHB1 (prohibitin 1)
- PIK3CA (phosphatidylinositol-4,5-bisphosphate 3-kinase catalytic subunit alpha)
- PIK3CD (phosphatidylinositol-4,5-bisphosphate 3-kinase catalytic subunit delta)
- PIK3CG (phosphatidylinositol-4,5-bisphosphate 3-kinase catalytic subunit gamma)
- PIK3R1 (phosphoinositide-3-kinase regulatory subunit 1)
- PLCG1 (phospholipase C gamma 1)
- PREX1 (phosphatidylinositol-3,4,5-trisphosphate dependent Rac exchange factor 1)
- PRKACB (protein kinase cAMP-activated catalytic subunit beta)
- PTEN (phosphatase and tensin homolog)
- RHOA (ras homolog family member A)
- SRC (SRC proto-oncogene, non-receptor tyrosine kinase)
- TIRAP (TIR domain containing adaptor protein)
- TLR2 (toll like receptor 2)
- TRPC6 (transient receptor potential cation channel subfamily C member 6)
- VAV3 (vav guanine nucleotide exchange factor 3)
- VWF (von Willebrand factor)
- WASF2 (WASP family member 2)

Gene set: pip3
